Organism: Homo sapiens
Source: DIANA-TarBase v9

Targets supported by HITS-CLIP (106):
- PLXND1 (plexin D1)
- SLITRK3 (SLIT and NTRK like family member 3)
- KDM5D (lysine demethylase 5D)
- PTCD1 (pentatricopeptide repeat domain 1)
- ZRANB2 (zinc finger RANBP2-type containing 2)
- PRP4K (pre-mRNA processing factor kinase PRP4K)
- FAM135B (family with sequence similarity 135 member B)
- TXLNG (taxilin gamma)
- MGAT4B (alpha-1,3-mannosyl-glycoprotein 4-beta-N-acetylglucosaminyltransferase B)
- TRMT44 (tRNA methyltransferase 44 homolog)
- RLIM (ring finger protein, LIM domain interacting)
- DNER (delta/notch like EGF repeat containing)
- HIPK1 (homeodomain interacting protein kinase 1)
- DSEL (dermatan sulfate epimerase like)
- ATAD2B (ATPase family AAA domain containing 2B)
- JADE1 (jade family PHD finger 1)
- ERP44 (endoplasmic reticulum protein 44)
- PRKAA1 (protein kinase AMP-activated catalytic subunit alpha 1)
- APBA2 (amyloid beta precursor protein binding family A member 2)
- TLN1 (talin 1)
- ZBTB37 (zinc finger and BTB domain containing 37)
- KPNA4 (karyopherin subunit alpha 4)
- FBXO10 (F-box protein 10)
- TYRO3 (TYRO3 protein tyrosine kinase)
- RBM12B (RNA binding motif protein 12B)
- CTNNA2 (catenin alpha 2)
- SEC62 (SEC62 preprotein translocation factor)
- S100A10 (S100 calcium binding protein A10)
- PITPNB (phosphatidylinositol transfer protein beta)
- NWD2 (NACHT and WD repeat domain containing 2)
- CCNT1 (cyclin T1)
- SYNRG (synergin gamma)
- ZNF318 (zinc finger protein 318)
- ZNF609 (zinc finger protein 609)
- CLTC (clathrin heavy chain)
- CIP2A (cellular inhibitor of PP2A)
- CNTN1 (contactin 1)
- KCMF1 (potassium channel modulatory factor 1)
- ENSG00000255330
- GRIK1 (glutamate ionotropic receptor kainate type subunit 1)
- NLGN2 (neuroligin 2)
- VAPB (VAMP associated protein B and C)
- CYFIP2 (cytoplasmic FMR1 interacting protein 2)
- OLFM1 (olfactomedin 1)
- IGSF3 (immunoglobulin superfamily member 3)
- CHD4 (chromodomain helicase DNA binding protein 4)
- CAND1 (cullin associated and neddylation dissociated 1)
- ADAM23 (ADAM metallopeptidase domain 23)
- MARCHF6 (membrane associated ring-CH-type finger 6)
- EWSR1 (EWS RNA binding protein 1)
- KIDINS220 (kinase D interacting substrate 220)
- TMEM185B (transmembrane protein 185B)
- ENSG00000285238
- ARPC1B (actin related protein 2/3 complex subunit 1B)
- CALD1 (caldesmon 1)
- SYT14 (synaptotagmin 14)
- PANK3 (pantothenate kinase 3)
- MTMR3 (myotubularin related protein 3)
- UBE2K (ubiquitin conjugating enzyme E2 K)
- NCOA7 (nuclear receptor coactivator 7)
- KDM6B (lysine demethylase 6B)
- CHL1 (cell adhesion molecule L1 like)
- ITSN1 (intersectin 1)
- MTCL3 (MTCL family member 3)
- TRAFD1 (TRAF-type zinc finger domain containing 1)
- PCM1 (pericentriolar material 1)
- CXXC5 (CXXC finger protein 5)
- LRP1B (LDL receptor related protein 1B)
- PIK3C3 (phosphatidylinositol 3-kinase catalytic subunit type 3)
- ZNF207 (zinc finger protein 207)
- ANP32E (acidic nuclear phosphoprotein 32 family member E)
- CAMSAP1 (calmodulin regulated spectrin associated protein 1)
- SERINC5 (serine incorporator 5)
- MKI67 (marker of proliferation Ki-67)
- ENSG00000288894
- POM121C (POM121 transmembrane nucleoporin C)
- UBE2E2 (ubiquitin conjugating enzyme E2 E2)
- RMDN2 (regulator of microtubule dynamics 2)
- CD63 (CD63 molecule)
- MCM3AP (minichromosome maintenance complex component 3 associated protein)
- TTYH2 (tweety family member 2)
- SRSF4 (serine and arginine rich splicing factor 4)
- SND1 (staphylococcal nuclease and tudor domain containing 1)
- GGNBP2 (gametogenetin binding protein 2)
- UBR7 (ubiquitin protein ligase E3 component n-recognin 7)
- RAB3GAP1 (RAB3 GTPase activating protein catalytic subunit 1)
- PSME4 (proteasome activator subunit 4)
- FAM78B (family with sequence similarity 78 member B)
- ROCK2 (Rho associated coiled-coil containing protein kinase 2)
- TBC1D2B (TBC1 domain family member 2B)
- SOCS7 (suppressor of cytokine signaling 7)
- KPNA5 (karyopherin subunit alpha 5)
- ZMYM3 (zinc finger MYM-type containing 3)
- WRNIP1 (WRN helicase interacting protein 1)
- AGK (acylglycerol kinase)
- ADO (2-aminoethanethiol dioxygenase)
- TDP2 (tyrosyl-DNA phosphodiesterase 2)
- RAPGEF2 (Rap guanine nucleotide exchange factor 2)
- ATP5MF-PTCD1 (ATP5MF-PTCD1 readthrough)
- DNAJC13 (DnaJ heat shock protein family (Hsp40) member C13)
- ZNF804B (zinc finger protein 804B)
- MAU2 (MAU2 sister chromatid cohesion factor)
- DGKB (diacylglycerol kinase beta)
- DCAF7 (DDB1 and CUL4 associated factor 7)
- SLC4A10 (solute carrier family 4 member 10)
- DPYSL3 (dihydropyrimidinase like 3)

microRNA: hsa-miR-520b-5p
